MP_ABNORMAL_PLASMA_MEMBRANE_MORPHOLOGY
Mus musculus, MSigDB 2026.2.Mm, Mammalian Phenotype Ontology

any structural anomaly of the semi-permeable membrane that encloses the cytoplasm of a cell

Exact source: MP:0003950

Members (15):
Apoe, Cav1, Cav3, Cavin1, Cavin2, Cdk5rap2, Dmd, Glrx, Mpp4, Npc1, Pacsin3, Piga, Pik3c2a, Tjp2, Ugcg
